Organism: Homo sapiens
Source: DGIdb

Targets (4):
- FEN1 (flap structure-specific endonuclease 1): DTC
- POLH (DNA polymerase eta): DTC
- POLK (DNA polymerase kappa): DTC
- POLI (DNA polymerase iota): DTC

Compound: NSC-61836
